Gene list: Corneal Diseases
Species: Homo sapiens
Database: Enrichr library DisGeNET
Set type: genes associated with a disease
Resource: https://www.disgenet.org

Genes (26):
ABCC11 ABCC8 APOE CD86 CFTR DEFB4A DEFB4B DES GFAP ICAM1 IGF1 IL17A KRT12 LOX MBD2 OPN1SW PAX6 S100A8 SLC4A11 SMAD3 TAC1 TGFB1 TGFBI TREM1 VEGFA
ZNF469
